# BTAF1 (B-TFIID TATA-box binding protein associated factor 1)

Organism: Homo sapiens
Source: TFLink, small-scale evidence

Targets (2):
- DR1 (down-regulator of transcription 1): inferred by curator [TRRUST]; PMID 20627952, 29087512
- TBP (TATA-box binding protein): inferred by curator [TRRUST]; PMID 16858867, 14988402, 15509807, 20627952, 29087512
